visual impairment and progressive phthisis bulbi
Xenopus tropicalis, Alliance of Genome Resources disease annotations

An eye disease that is characterized by poor vision at birth, with development of bilateral phthisis by adulthood and that has material basis in homozygous mutation in the MARK3 gene on chromosome 14q3.

Identifier: DOID:0070356
Synonyms: MARK3-RELATED CONDITION; VIPB
Parent terms: is a autosomal recessive disease; is a Vision Disorders
Evidence codes: IEA electronic annotation

Associated genes (4):
- mark3 (microtubule affinity regulating kinase 3): implicated via orthology, IEA based on MARK3 (Hsa), par-1 (Dme)
- mark2 (microtubule affinity regulating kinase 2): implicated via orthology, IEA based on par-1 (Dme)
- mark1 (MAP/microtubule affinity-regulating kinase 1): implicated via orthology, IEA based on par-1 (Dme)
- mark4 (MAP/microtubule affinity-regulating kinase 4): implicated via orthology, IEA based on par-1 (Dme)
